cyproheptadine
Mus musculus, DrugCentral

Targets (4):
- Drd2 (dopamine receptor D2): pKi 6.95; gpcr
- Htr2c (5-hydroxytryptamine (serotonin) receptor 2C): pKi 7.96; gpcr
- Slc6a2 (solute carrier family 6 (neurotransmitter transporter, noradrenalin), member 2): pKi 6.54; transporter
- Slc6a4 (solute carrier family 6 (neurotransmitter transporter, serotonin), member 4): pKi 5.39; transporter
